Pathway: PLK1 signaling events
Species: Mus musculus
Database: NCI-Nature Pathway Interaction Database, Enrichment Map gene sets
Note: members projected from human orthologs

Genes (43):
Kif20a, Ect2, Rab1a, Kiz, Spc24, Pak1, Cdc25b, Ppp2ca, Fbxo5, Cdk1, Ppp1cb, Ppp1r12a, Golga2, Bora, Btrc, Cenpe, Cdc14b, Gorasp1, Stag2, Rock2, Bub1b, Ninl, Tubg1, Prc1, Cdc20,
Cdc25c, Clspn, Rhoa, Ndc80, Bub1, Aurka, Ppp2r1a, Fbxw11, Kif2a, Ercc6l, Nudc, Plk1, Fzr1, Cenpu, Wee1, Incenp, Sgo1, Tpx2
